# X-linked recessive disease

Organism: Rattus norvegicus
Source: Rat Genome Database disease ontology annotations
Evidence codes: ISO sequence orthology

A X-linked monogenic disease that has material basis in recessive inheritance.

Genes annotated directly (4):
- Usp9x (ubiquitin specific peptidase 9, X-linked): ISO from ClinVar PMID:25741868
- Huwe1 (HECT, UBA and WWE domain containing E3 ubiquitin protein ligase 1): ISO from ClinVar PMID:25741868
- Pou3f4 (POU class 3 homeobox 4): ISO from ClinVar PMID:35982127
- Gata1 (GATA binding protein 1): ISO from ClinVar PMID:25741868

Further genes annotated to more specific terms (264):
Abcb7, Abcd1, Acox1, Acsbg1, Acvrl1, Aff2, Aifm1, Akap6, Alas2, Aldh16a1, Alg13, Amer1, Ammecr1, Ap1s2, Ar, Arhgef6, Arhgef9, Arsl, Arx, Atn1, Atp11c, Atp2b3, Atp6ap1, Atp6ap2, Atp7a,
Avpr2, Baz1a, Bcorl1, Bgn, Brwd3, Btk, C3, C5, Cacna1a, Cacna1c, Cacna1f, Cad, Camta1, Cask, Cc2d2a, Ccdc22, Ccl2, Cd4, Cd40, Cd40lg, Cdkl5, Cfap47, Cfap96, Cfb, Cfp,
Chd2, Chrdl1, Clcn4, Clcn5, Cldn16, Cldn19, Col11a1, Commd8, Ct55, Ctss, Cul4b, Cyba, Cybb, Cyp1b1, Dag1, Dclre1b, Ddx3x, Dkc1, Dlg3, Dmd, Dmd<em1Ang>, Dmd<em1Kykn>, Dock8, Dok7, Ebp,
Eda, Eif2s3, Elane, Elf4, Emd, F2, F8, F8em1Sage, F8m1Ycb, F8<em1Mcwi>, F9, Fancb, Faslg, Fcgr2a, Fgd1, Fgf16, Fhl1, Fkbp1a, Flna, Foxp3, Frmd7, Frmpd4, Ftsj1, Fzd4, Gabrb3,
Gdnf, Gjb2, Gjc2, Gpc3, Gpc4, Hcfc1, Hcn1, Hdac8, Hmox1, Hnrnpu, Hprt1, Hs6st2, Ifng, Igsf1, Ikbkg, Il10, Il1rapl1, Il2rg, Il2rg<em1Kyo>, Il2rg<em2Kyo>, Inpp5b, Iqsec2, Irs4, Itga7, Itpa,
Kcna2, Kcnq2, Kdm5c, Kif4a, Klhl15, Kmt2d, L1cam, L1cam<em2Jgn>, Lage3, Las1l, Lman1, Lmna, Ltbp2, Magt1, Maoa, Map3k7, Mbtps2, Mcfd2, Mcts1, Mecp2, Med12, Mest, Mid1, Mid2, Mmp10,
Mmp2, Mmp9, Msn, Mthfr, Mvk, Ndp, Ndufa1, Ndufb11, Nfix, Nhsl2, Nos1, Nr0b1, Nrxn2, Nsdhl, Nyx, Ocrl, Ofd1, Opn1mw, Otc, Pacs2, Pak3, Pcdh19, Pex13, Pex26, Pex5,
Pgk1, Phf6, Phf8, Phka1, Phka2, Piga, Pik3r1, Pkd1, Pla2g6, Plat, Plcb1, Plp1, Pof1b, Pola1, Postn, Pot1, Pqbp1, Prps1, Pten, Pwwp3b, Rab33a, Rag1, Rbbp7, Reps2, Retsat,
Rpgr, Rpl10, Rs1, RT1-Ba, Rtel1, Rtl9, Sall1, Sash3, Scn1a, Scn1b, Scn8a, Set, Sh2d1a, Sh3kbp1, Ski, Slc16a2, Slc25a12, Slc9a7, Sms, Sod2, Spast, Ssr4, St3gal3, Stag2, Sts,
Stx1b, Stxbp1, Sun1, Synj1, Syp, Taf1, Tafazzin, Tbc1d24, Tert, Tex11, Tfpi, Tgfb1, Thoc2, Timp1, Timp2, Tlr7, Tlr8, Trappc2, Tspan12, Tspan7, Tsr2, Tubb3, Uba1, Ufsp2, Usp27x,
Utrn, Vma21, Vwf, Was, Washc4, Wfdc17, Wipf1, Wnk3, Wrn, Wwox, Xdh, Xiap, Zc4h2, Zic3

Identifier: DOID:0080012
Synonyms: X-linked recessive inheritance
Parent terms: is a X-linked monogenic disease
Child terms with annotated genes: Barth syndrome (3); X-linked sideroblastic anemia with ataxia (1); Aland Island eye disease (1); Allan-Herndon-Dudley syndrome (1); blue cone monochromacy (1); Borjeson-Forssman-Lehmann syndrome (1); Dent disease (3); X-linked myopathy with excessive autophagy (1); congenital nonspherocytic hemolytic anemia 9 (1); visceral heterotaxy 1 (1); congenital disorder of glycosylation type IIr (1); X-linked severe combined immunodeficiency (3); CD40 ligand deficiency (3); sideroblastic anemia 1 (1); Kennedy's disease (2); Renpenning syndrome (1); MASA syndrome (3); Simpson-Golabi-Behmel syndrome type 1 (5); X-linked chondrodysplasia punctata 1 (3); megalocornea (10); Ritscher-Schinzel syndrome 2 (2); Brunner syndrome (1); X-linked lymphoproliferative syndrome 1 (1); X-linked lymphoproliferative syndrome 2 (1); X-linked juvenile retinoschisis 1 (1); syndromic X-linked intellectual disability 5 (2); MEHMO syndrome (1); syndromic X-linked intellectual disability Snyder type (1); Prieto syndrome (1); syndromic X-linked intellectual disability Claes-Jensen type (3); syndromic X-linked intellectual disability Turner type (4); syndromic X-linked intellectual disability Siderius type (1); Wilson-Turner syndrome (2); Wieacker-Wolff syndrome (1); Norrie disease (3); isolated growth hormone deficiency type III (1); Holoprosencephaly 13, X-linked (1); immunodeficiency 98 (2); immunodeficiency 102 (1); immunodeficiency 118 (1); X-linked spermatogenic failure 9 (1); X-linked dyskeratosis congenita (5); X-linked spermatogenic failure 2 (1); X-linked chronic granulomatous disease (3); X-linked Emery-Dreifuss muscular dystrophy 1 (3); X-linked Emery-Dreifuss muscular dystrophy 6 (2); X-linked spermatogenic failure 7 (1); X-linked congenital hydrocephalus (2); multiple congenital anomalies-hypotonia-seizures syndrome 2 (1); X-linked adrenal hypoplasia congenita (1); developmental and epileptic encephalopathy 8 (1); syndromic X-linked mental retardation 35 (1); Galloway-Mowat syndrome 2 (1); X-linked immunodeficiency with magnesium defect, Epstein-Barr virus infection, and neoplasia (1); Simpson-Golabi-Behmel syndrome type 2 (1); X-linked recessive hypophosphatemic rickets (1); X-linked spondyloepiphyseal dysplasia tarda (1); developmental and epileptic encephalopathy 1 (28); congenital disorder of glycosylation Iy (1); X-linked chronic idiopathic intestinal pseudo-obstruction (1)
